# Duane retraction syndrome 2

Organism: Rattus norvegicus
Source: Rat Genome Database disease ontology annotations
Evidence codes: ISO sequence orthology

A Duane retraction syndrome that has material basis in heterozygous mutation in the CHN1 gene on chromosome 2q31.

Genes annotated directly (2):
- Chn1 (chimerin 1): ISO from OMIM; ISO from ClinVar PMID:20535495
- Mafb (MAF bZIP transcription factor B): ISO from ClinVar PMID:27181683

Identifier: DOID:0061028
Synonyms: CHN1-RELATED CONDITION; Duane retraction syndrome type 2; Duane syndrome type 2; DURS2
Parent terms: is a autosomal dominant disease; is a Duane retraction syndrome
